Organism: Saccharomyces cerevisiae S288C
Source: Saccharomyces Genome Database phenotype annotations

Genes whose perturbation gives this phenotype (3):
- SPE1 (ornithine decarboxylase SPE1): null, classical genetics, media lacking polyamines PMID:11154694
- SPE2 (adenosylmethionine decarboxylase SPE2): null, classical genetics, amine-free H medium (contains pantothenate), addition of 1 μM spermidine resulted in near-normal growth rates after a lag period; substantial gro PMID:2062864
- SPE3: null, classical genetics, media lacking polyamines PMID:11154694

Phenotype: auxotrophy (spermidine)
Parent terms: is a auxotrophy
